amino acid metabolic process
Xenopus laevis, Gene Ontology annotations

The chemical reactions and pathways involving amino acids, carboxylic acids containing one or more amino groups.

Identifier: GO:0006520
Synonyms: cellular amino acid metabolic process; cellular amino acid metabolism
Parent terms: is a primary metabolic process
Child terms with annotated genes: arginine metabolic process (5); aspartate metabolic process (1); amino acid biosynthetic process (20); amino acid catabolic process (37); aromatic amino acid metabolic process (21); branched-chain amino acid metabolic process (10); carnosine metabolic process (2); amino acid activation (53); proteinogenic amino acid metabolic process (60); non-proteinogenic amino acid metabolic process (9)
Aspect: biological process
Evidence codes: IEA electronic annotation

Genes annotated directly: acts upstream of or within, IEA (19):
acy1.2.L acy1.S aspg.L cad.L ddc.L glud1.L glud1.S got1.S got2.L got2.S hgd.L otc.S pm20d1.L sds.L sds.S srr.L tat.L tha1.L thnsl1.L

Further genes annotated to more specific terms (129):
- aars2.L (alanyl-tRNA synthetase 2, mitochondrial L homeolog)
- aarsd1.L (alanyl-tRNA synthetase domain containing 1 L homeolog)
- acmsd.L (aminocarboxymuconate semialdehyde decarboxylase L homeolog)
- adi1.L (acireductone dioxygenase 1 L homeolog)
- afmid.L (arylformamidase L homeolog)
- aldh18a1.L (aldehyde dehydrogenase 18 family member A1 L homeolog)
- aldh5a1.L (aldehyde dehydrogenase 5 family member A1 L homeolog)
- aldh5a1.S (aldehyde dehydrogenase 5 family member A1 S homeolog)
- amt.L (aminomethyltransferase L homeolog)
- apip.S (APAF1 interacting protein S homeolog)
- arg1.L (arginase 1 L homeolog)
- arg2.L (arginase 2 L homeolog)
- arg2.S (arginase 2 S homeolog)
- asns.L (asparagine synthetase (glutamine-hydrolyzing) L homeolog)
- asrgl1.L (asparaginase like 1 L homeolog)
- ass1.L (argininosuccinate synthase 1 L homeolog)
- bcat1.L (branched chain amino-acid transaminase 1, cytosolic L homeolog)
- bcat2.L (branched chain amino-acid transaminase 2, mitochondrial L homeolog)
- carnmt1.S (carnosine N-methyltransferase 1 S homeolog)
- carns1.L (carnosine synthase 1 L homeolog)
- cars1.S (cysteinyl-tRNA synthetase 1 S homeolog)
- cars2.L (cysteinyl-tRNA synthetase 2, mitochondrial L homeolog)
- cbs.L (cystathionine-beta-synthase L homeolog)
- cbs.S (cystathionine-beta-synthase S homeolog)
- cps1.L (carbamoyl-phosphate synthase 1 L homeolog)
- cth.L (cystathionine gamma-lyase L homeolog)
- dalrd3.L (DALR anticodon binding domain containing 3 L homeolog)
- dars1.L (aspartyl-tRNA synthetase 1 L homeolog)
- dars1.S (aspartyl-tRNA synthetase 1 S homeolog)
- dars2.L (aspartyl-tRNA synthetase 2, mitochondrial L homeolog)
- dbt.L (dihydrolipoamide branched chain transacylase E2 L homeolog)
- dbt.S (dihydrolipoamide branched chain transacylase E2 S homeolog)
- ddo.L (D-aspartate oxidase L homeolog)
- ears2.L (glutamyl-tRNA synthetase 2, mitochondrial L homeolog)
- ears2.S (glutamyl-tRNA synthetase 2, mitochondrial S homeolog)
- eprs1.L (glutamyl-prolyl-tRNA synthetase 1 L homeolog)
- eprs1.S (glutamyl-prolyl-tRNA synthetase 1 S homeolog)
- fah.L (fumarylacetoacetate hydrolase (fumarylacetoacetase) L homeolog)
- fars2.L (phenylalanyl-tRNA synthetase 2, mitochondrial L homeolog)
- farsa.L (phenylalanyl-tRNA synthetase subunit alpha L homeolog)
- farsa.S (phenylalanyl-tRNA synthetase subunit alpha S homeolog)
- farsb.L (phenylalanyl-tRNA synthetase subunit beta L homeolog)
- gad1.S (glutamate decarboxylase 1 S homeolog)
- gars1.L (glycyl-tRNA synthetase 1 L homeolog)
- gars1.S (glycyl-tRNA synthetase 1 S homeolog)
- gatb.L (glutamyl-tRNA(Gln) amidotransferase, subunit B L homeolog)
- gatc.L (glutamyl-tRNA(Gln) amidotransferase, subunit C L homeolog)
- gcat.L (glycine C-acetyltransferase L homeolog)
- gcat.S (glycine C-acetyltransferase S homeolog)
- gcsh.L (glycine cleavage system protein H (aminomethyl carrier) L homeolog)
- gldc.S (glycine decarboxylase S homeolog)
- gls.L (glutaminase L homeolog)
- gls.S (glutaminase S homeolog)
- gls2.L (glutaminase 2 L homeolog)
- gpt.L (glutamic-pyruvate transaminase (alanine aminotransferase) L homeolog)
- gpt.S (glutamic-pyruvate transaminase (alanine aminotransferase) S homeolog)
- gpt2.L (glutamic-pyruvate transaminase (alanine aminotransferase) 2 L homeolog)
- gstz1.L (glutathione S-transferase zeta 1 L homeolog)
- haao.L (3-hydroxyanthranilate 3,4-dioxygenase L homeolog)
- hal.2.L (histidine ammonia-lyase, gene 2 L homeolog)
- hal.2.S (histidine ammonia-lyase, gene 2 S homeolog)
- hal.L (histidine ammonia-lyase, gene 1 L homeolog)
- hars1.L (histidyl-tRNA synthetase 1 L homeolog)
- hars2.L (histidyl-tRNA synthetase 2 L homeolog)
- hibadh.L (3-hydroxyisobutyrate dehydrogenase L homeolog)
- hibadh.S (3-hydroxyisobutyrate dehydrogenase S homeolog)
- hibch.L (3-hydroxyisobutyryl-CoA hydrolase L homeolog)
- hpd-like.2.L (4-hydroxyphenylpyruvate dioxygenase like gene 2 L homeolog)
- hpd.L (4-hydroxyphenylpyruvate dioxygenase L homeolog)
- hpdl.S (4-hydroxyphenylpyruvate dioxygenase like S homeolog)
- iars1.L (isoleucyl-tRNA synthetase 1 L homeolog)
- iars1.S (isoleucyl-tRNA synthetase 1 S homeolog)
- iars2.L (isoleucyl-tRNA synthetase 2, mitochondrial L homeolog)
- ido2.L (indoleamine 2,3-dioxygenase 2 L homeolog)
- kars1.L (lysyl-tRNA synthetase 1 L homeolog)
- kars1.S (lysyl-tRNA synthetase 1 S homeolog)
- kynu.L (kynureninase L homeolog)
- lars1.L (leucyl-tRNA synthetase 1 L homeolog)
- lars2.L (leucyl-tRNA synthetase 2 L homeolog)
- lrrc47.L (leucine rich repeat containing 47 L homeolog)
- mars1.L (methionyl-tRNA synthetase 1 L homeolog)
- mars1.S (methionyl-tRNA synthetase 1 S homeolog)
- mars2.L (methionyl-tRNA synthetase 2, mitochondrial L homeolog)
- mccc2.S (methylcrotonyl-CoA carboxylase subunit 2 S homeolog)
- mthfd1.L (methylenetetrahydrofolate dehydrogenase (NADP+ dependent) 1, methenyltetrahydrofolate cyclohydrolase, formyltetrahydrofolate synthetase L homeolog)
- mthfr.L (methylenetetrahydrofolate reductase (NAD(P)H) L homeolog)
- mthfr.S (methylenetetrahydrofolate reductase (NAD(P)H) S homeolog)
- nadsyn1.L (NAD synthetase 1 L homeolog)
- nags.L (N-acetylglutamate synthase L homeolog)
- nars1.L (asparaginyl-tRNA synthetase 1 L homeolog)
- nars1.S (asparaginyl-tRNA synthetase 1 S homeolog)
- nars2.S (asparaginyl-tRNA synthetase 2, mitochondrial S homeolog)
- oat.L (ornithine aminotransferase L homeolog)
- oat.S (ornithine aminotransferase S homeolog)
- pah.L (phenylalanine hydroxylase L homeolog)
- pah.S (phenylalanine hydroxylase S homeolog)
- pars2.L (prolyl-tRNA synthetase 2, mitochondrial L homeolog)
- phgdh.L (phosphoglycerate dehydrogenase L homeolog)
- phgdh.S (phosphoglycerate dehydrogenase S homeolog)
- prodh.L (proline dehydrogenase (oxidase) 1 L homeolog)
- prodh2.L (proline dehydrogenase (oxidase) 2 L homeolog)
- psat1.L (phosphoserine aminotransferase 1 L homeolog)
- psat1.S (phosphoserine aminotransferase 1 S homeolog)
- psph.L (phosphoserine phosphatase L homeolog)
- psph.S (phosphoserine phosphatase S homeolog)
- pycr1.L (pyrroline-5-carboxylate reductase family, member 1 L homeolog)
- pycr3.L (pyrroline-5-carboxylate reductase 3 L homeolog)
- qars1.L (glutaminyl-tRNA synthetase 1 L homeolog)
- qrsl1.L (QRSL1, glutaminyl-tRNA amidotransferase subunit A L homeolog)
- rars1.S (arginyl-tRNA synthetase 1 S homeolog)
- rars2.S (arginyl-tRNA synthetase 2, mitochondrial S homeolog)
- sars1.L (seryl-tRNA synthetase 1 L homeolog)
- sars1.S (seryl-tRNA synthetase 1 S homeolog)
- sars2.L (seryl-tRNA synthetase 2, mitochondrial L homeolog)
- sephs1.L (selenophosphate synthetase 1 L homeolog)
- slc25a44.L (solute carrier family 25 member 44 L homeolog)
- slc25a44.S (solute carrier family 25 member 44 S homeolog)
- tars1.L (threonyl-tRNA synthetase 1 L homeolog)
- tdo2.L (tryptophan 2,3-dioxygenase L homeolog)
- th.S (tyrosine hydroxylase S homeolog)
- tph1.L (tryptophan hydroxylase 1 L homeolog)
- vars1.S (valyl-tRNA synthetase 1 S homeolog)
- vars2.L (valyl-tRNA synthetase 2, mitochondrial L homeolog)
- wars1.L (tryptophanyl-tRNA synthetase 1 L homeolog)
- wars1.S (tryptophanyl-tRNA synthetase 1 S homeolog)
- wars2.L (tryptophanyl tRNA synthetase 2, mitochondrial L homeolog)
- wars2.S (tryptophanyl tRNA synthetase 2, mitochondrial S homeolog)
- yars1.L (tyrosyl-tRNA synthetase 1 L homeolog)
- yars1.S (tyrosyl-tRNA synthetase 1 S homeolog)
